Organism: Homo sapiens
Source: Enrichr library Reactome 2022
Set type: genes taking part in a curated pathway
Resource: https://reactome.org/download-data

Genes (37):
- PROCR (protein C receptor)
- PROC (protein C, inactivator of coagulation factors Va and VIIIa)
- SERPINA5 (serpin family A member 5)
- TTF2 (transcription termination factor 2)
- F8 (coagulation factor VIII)
- KLKB1 (kallikrein B1)
- PF4 (platelet factor 4)
- GP9 (glycoprotein IX platelet)
- TFPI (tissue factor pathway inhibitor)
- F7 (coagulation factor VII)
- ZNF160 (zinc finger protein 160)
- CD177 (CD177 molecule)
- PRTN3 (proteinase 3)
- FAM110A (family with sequence similarity 110 member A)
- F3 (coagulation factor III, tissue factor)
- PF4V1 (platelet factor 4 variant 1)
- PRCP (prolylcarboxypeptidase)
- FGG (fibrinogen gamma chain)
- F13B (coagulation factor XIII B chain)
- F13A1 (coagulation factor XIII A chain)
- F5 (coagulation factor V)
- VWF (von Willebrand factor)
- FGB (fibrinogen beta chain)
- SERPINE2 (serpin family E member 2)
- THBD (thrombomodulin)
- PROS1 (protein S)
- KNG1 (kininogen 1)
- SERPIND1 (serpin family D member 1)
- F2R (coagulation factor II thrombin receptor)
- F9 (coagulation factor IX)
- SERPING1 (serpin family G member 1)
- GP5 (glycoprotein V platelet)
- GP1BA (glycoprotein Ib platelet subunit alpha)
- C1QBP (complement C1q binding protein)
- FGA (fibrinogen alpha chain)
- F12 (coagulation factor XII)
- SERPINC1 (serpin family C member 1)

Gene set: Formation Of Fibrin Clot (Clotting Cascade) R-HSA-140877
